# apoptotic process

Organism: Homo sapiens
Source: Gene Ontology annotations
Aspect: biological process
Evidence codes: IBA biological aspect of ancestor; IDA direct assay; IEA electronic annotation; IGI genetic interaction; IMP mutant phenotype; IPI physical interaction; ISS sequence or structural similarity; NAS non-traceable author statement; TAS traceable author statement

A programmed cell death process which begins when a cell receives an internal (e.g. DNA damage) or external signal (e.g. an extracellular death ligand), and proceeds through a series of biochemical events (signaling pathway phase) which trigger an execution phase. The execution phase is the last step of an apoptotic process, and is typically characterized by rounding-up of the cell, retraction of pseudopodes, reduction of cellular volume (pyknosis), chromatin condensation, nuclear fragmentation (karyorrhexis), plasma membrane blebbing and fragmentation of the cell into apoptotic bodies. When the execution phase is completed, the cell has died.

Genes annotated directly (221):
- DIABLO: involved in, TAS PMID:10929712; IEA
- IL17A: involved in, TAS PMID:7499828
- RTN4: involved in, NAS PMID:11126360
- YARS1 (tyrosyl-tRNA synthetase 1): involved in, TAS PMID:10102815
- IRF3: involved in, TAS PMID:20049431
- AIFM1: involved in, IMP PMID:23217327; IBA
- PDCD4: involved in, TAS PMID:8543179
- PARP1: involved in, IDA PMID:15565177
- MX1: involved in, TAS PMID:9389754
- PLAGL1: involved in, TAS PMID:9671765
- CASP8 (caspase 8): involved in, IMP PMID:22891283; IEA; IBA
- CASP10: involved in, TAS PMID:10412980; IBA
- RHOB (ras homolog family member B): involved in, TAS PMID:19637314
- BAD: involved in, IDA PMID:19667065; TAS PMID:7834748; IEA
- PML: involved in, IDA PMID:9583681
- IL2RA: involved in, TAS PMID:9096364; IEA
- IL24: involved in, NAS PMID:35054813; TAS PMID:9826712
- PLSCR1: involved in, IDA (occurs in neutrophil) PMID:10770950
- TNFSF12: involved in, TAS PMID:9560343; IEA
- IFI6: involved in, IMP PMID:27673746
- SMNDC1: involved in, TAS PMID:9817934
- BAG6: involved in, IDA PMID:14960581
- TMEM219: involved in, NAS PMID:23972995; NAS PMID:35464460
- IRF1: involved in, IDA PMID:19851330
- GADD45A: involved in, TAS PMID:10828065
- CDK11A: involved in, NAS PMID:9750192
- RAF1: acts upstream of or within positive effect, TAS PMID:8929532
- PLSCR3: involved in, IMP PMID:12649167; IBA; IEA
- CGB3: involved in, TAS PMID:7723844
- BCL2: acts upstream of or within, IDA PMID:36599; IDA PMID:8022822
- PMP22: involved in, IDA PMID:12107182
- TNFSF14: involved in, TAS PMID:10799510; NAS PMID:37167762
- MRPS30: involved in, TAS PMID:10640817
- CSRNP1: involved in, NAS PMID:11526492
- BRAT1: involved in, IMP PMID:25070371
- RFK: acts upstream of or within, IMP PMID:19641494
- DDX41: involved in, TAS PMID:10607561
- CIDEB: acts upstream of or within, IDA PMID:12429024 | involved in, IEA; IBA
- PTK2B: involved in, TAS PMID:10880513
- PIDD1: involved in, IMP PMID:17159900; IEA; IBA
- IL13: involved in, NAS PMID:23972995; NAS PMID:35464460
- NSG1: involved in, IMP PMID:20599942
- CAPN3: involved in, TAS PMID:19386580
- STK4 (serine/threonine kinase 4): involved in, IDA PMID:21212262; IEA
- TCHP (trichoplein keratin filament binding): involved in, IDA PMID:18931701; IBA
- ITGB2: involved in, NAS PMID:12885943
- CDK11B: involved in, NAS PMID:9750192
- NOX5 (NADPH oxidase 5): involved in, NAS PMID:11483596
- MCM2: involved in, IMP PMID:26196677
- PSME3: involved in, NAS PMID:32935661
- FXR1: involved in, TAS PMID:9642279
- TGFBR2: involved in, IDA PMID:17471240
- PSMB6: involved in, NAS PMID:32935661
- IFI27L1: involved in, IMP PMID:27673746
- TNFSF10 (TNF superfamily member 10): involved in, TAS PMID:8663110
- CASP1: involved in, TAS PMID:7876192; IEA
- PSMA2: involved in, NAS PMID:32935661
- MDM2: involved in, IDA PMID:30879903; IEA
- IL13RA2: involved in, NAS PMID:23972995; NAS PMID:35464460
- IFI27L2: involved in, IMP PMID:27673746
- TAOK2: involved in, NAS PMID:10660600
- TNFAIP1: involved in, TAS PMID:19637314
- TP53I3 (tumor protein p53 inducible protein 3): involved in, IMP PMID:33782397
- IFT57: acts upstream of or within, IDA PMID:11788820
- ERCC3: involved in, IMP PMID:8675009
- BBC3: involved in, IMP PMID:26212789
- NCKAP1 (NCK associated protein 1): involved in, TAS PMID:10673335
- CASP5: involved in, TAS PMID:7797592; IBA; IEA
- PRKCD: involved in, IDA (occurs in neutrophil) PMID:10770950; IDA PMID:12649167
- DPF2: involved in, TAS PMID:8812431
- HIP1: acts upstream of or within, IDA PMID:11788820
- RRAGC: involved in, NAS PMID:11073942
- BCL2L13: involved in, NAS PMID:11262395; IEA
- PDCD1: involved in, TAS PMID:1396582
- SIAH1: involved in, TAS PMID:9403064
- SEPTIN4: involved in, NAS PMID:11146656
- EI24: involved in, TAS PMID:9305847
- FASTKD2: involved in, IMP PMID:18771761
- NME3: involved in, TAS PMID:7638209
- PSMB4: involved in, NAS PMID:32935661
- BAX (BCL2 associated X, apoptosis regulator): involved in, IDA PMID:17428862; IMP PMID:9531611; IDA PMID:9660918; NAS PMID:9920818
- RELT: involved in, IMP PMID:16530727; IMP PMID:28688764; IBA
- AHR: involved in, TAS PMID:12213388
- PAK5: involved in, TAS PMID:20070256; IEA
- IL20RB: involved in, NAS PMID:35054813
- EMP1: involved in, IDA PMID:12107182
- IFNA2: involved in, TAS PMID:10477584
- PSMB1: involved in, NAS PMID:32935661
- GML: involved in, TAS PMID:8934543
- JADE1: involved in, NAS PMID:12169691
- GAS2: involved in, TAS PMID:9521882
- DAPK2: involved in, TAS PMID:10629061
- MAGEH1: involved in, TAS PMID:10948432
- PAWR (pro-apoptotic WT1 regulator): involved in, IEA; ISS
- DOCK1 (dedicator of cytokinesis 1): involved in, TAS PMID:9548255
- STK3: involved in, TAS PMID:11278283; IEA
- CD14: involved in, TAS PMID:9548256
- NUDT2: involved in, ISS PMID:11937063
- TNFRSF9: involved in, TAS PMID:8639902; IEA
- DAP (death associated protein): acts upstream of or within, IGI with IFNG PMID:7828849
- PSMA5: involved in, NAS PMID:32935661
- APAF1: involved in, TAS PMID:9753320; IEA
- GZMH: involved in, NAS PMID:2193684; NAS PMID:2402757
- PRF1: involved in, TAS PMID:10779745
- TNFRSF21: involved in, IMP PMID:22761420
- BCL2L11 (BCL2 like 11): involved in, TAS PMID:10381623; TAS PMID:9731710
- CXCR4: involved in, TAS PMID:10942389
- IER3 (immediate early response 3): involved in, TAS PMID:9196025
- CASP7: involved in, IDA PMID:17464193; TAS PMID:8567622; IBA
- CASP9: involved in, IMP PMID:15069058; TAS PMID:8663294; IBA; IEA
- PAX3: involved in, TAS PMID:10871843
- IL1A: involved in, TAS PMID:1924307; IEA
- IL20RA: involved in, NAS PMID:35054813
- MAP3K10: involved in, TAS PMID:10801775
- CASP6: involved in, TAS PMID:7796396; IBA
- PSMB7: involved in, NAS PMID:32935661
- EMP2: involved in, IDA PMID:12107182
- KREMEN1: involved in, ISS; IEA
- CASP2: involved in, NAS PMID:11156409; IBA; IEA
- SFRP5: involved in, TAS PMID:9391078
- CASP3: involved in, IMP PMID:15565177; IDA PMID:34480022; TAS PMID:7983002; IBA
- NLRP1: involved in, NAS PMID:11076957
- LGALS1: involved in, TAS PMID:1713454
- DAPK1: acts upstream of or within, IGI with IFNG PMID:7828849 | involved in, IMP PMID:10629061
- PPIA: involved in, IDA PMID:15130913; IMP PMID:31063815
- EP300: involved in, IMP PMID:9194565
- FOXO1: involved in, IMP PMID:31063815
- SEMA6A: involved in, NAS PMID:10993894
- PAEP: involved in, IDA PMID:18996219; NAS PMID:25422905
- CASP4: involved in, TAS PMID:7743998; TAS PMID:7797510; IBA
- PLK3 (polo like kinase 3): involved in, TAS PMID:16478733
- TRAF7: acts upstream of or within, IDA PMID:15001576 | involved in, IBA
- PSMA3: involved in, NAS PMID:32935661
- NOD1: involved in, TAS PMID:10329646
- EMP3: involved in, IDA PMID:12107182
- GZMB: involved in, TAS PMID:12524539
- DCC: involved in, TAS PMID:9796814
- GZMM: involved in, IMP PMID:21857942
- ALOX15B: involved in, TAS PMID:11839751
- IKBKG: involved in, TAS PMID:9927690
- TNFRSF19: involved in, NAS PMID:10809768
- DAPK3: involved in, IDA PMID:10580117; IMP PMID:12917339; IEA
- FAS: acts upstream of or within, IDA PMID:9681877 | involved in, TAS PMID:10871852; TAS PMID:1375228; IEA
- ADORA2A: involved in, TAS PMID:7818494
- IL22RA1: involved in, NAS PMID:35054813
- PPP1R15A: involved in, TAS PMID:9153226
- TIA1 (TIA1 cytotoxic granule associated RNA binding protein): involved in, TAS PMID:1934064
- PHLDA2: involved in, TAS PMID:9328465
- NOTCH2: involved in, TAS PMID:12531696; IEA
- PAK6: involved in, TAS PMID:20070256; IEA
- TRAF3: involved in, TAS PMID:10799510
- ESPL1: involved in, TAS PMID:11875078
- IAPP: involved in, TAS PMID:8152488
- TRAIP: acts upstream of or within, TAS PMID:9104814
- MAL: involved in, NAS PMID:10366425
- BCLAF1: involved in, TAS PMID:10330179
- PRKCE: involved in, TAS PMID:10438519
- IL1B: involved in, TAS PMID:9218611
- PSMA6: involved in, NAS PMID:32935661
- PSMB5: involved in, NAS PMID:32935661
- LALBA (lactalbumin alpha): involved in, TAS PMID:7644538
- TNFRSF25 (TNF receptor superfamily member 25): involved in, TAS PMID:8875942; NAS PMID:9114039
- PSMA1: involved in, NAS PMID:32935661
- GZMA: involved in, TAS PMID:12524539
- BIK: involved in, TAS PMID:10381623; IEA
- OGT: involved in, IDA PMID:20824293
- PYCARD: involved in, TAS PMID:10567338
- IFNG: acts upstream of or within, IGI with DAP PMID:7828849; IGI with DAPK1 PMID:7828849
- CIB1: involved in, IMP PMID:10366599
- CYFIP2: involved in, IDA PMID:10449408; IBA
- NLRP3 (NLR family pyrin domain containing 3): involved in, NAS PMID:12032915
- LTA: involved in, TAS PMID:6334807
- PPARD: involved in, IMP PMID:12909723
- CD2: involved in, TAS PMID:10575274; TAS PMID:9270771
- BAK1: involved in, IDA PMID:23028632; NAS PMID:7715731
- GLRX2: involved in, NAS PMID:11297543
- PSMB3: involved in, NAS PMID:32935661
- C19orf12: involved in, IMP PMID:26136767
- MAGI3: involved in, NAS PMID:10748157
- DUX4: involved in, IDA PMID:17588759
- BOK: involved in, IDA PMID:15102863; IEA
- RIPK1: involved in, IMP PMID:21737330; IMP PMID:22891283; IMP PMID:29440439; IEA
- ERCC2: involved in, IMP PMID:8675009
- DFFA (DNA fragmentation factor subunit alpha): involved in, IEA; IBA
- BNIP1: acts upstream of or within, IPI with UniProtKB:P03246 PMID:7954800; IPI with BCL2 PMID:7954800
- DPF1: involved in, TAS PMID:8812431
- TP53AIP1: involved in, TAS PMID:11030628
- ARHGEF6: involved in, NAS PMID:11564864
- PSMA7: involved in, NAS PMID:32935661
- MELK: involved in, IDA PMID:17280616; IEA
- IFI27 (interferon alpha inducible protein 27): involved in, IDA PMID:18330707; IMP PMID:27673746
- PSMB2: involved in, NAS PMID:32935661
- ADRA1A: involved in, TAS PMID:10671514
- ELMO1: involved in, NAS PMID:11595183
- RNF152: involved in, TAS PMID:21203937; IEA
- FADD: involved in, IMP PMID:22891283
- CHI3L1: involved in, NAS PMID:23972995
- MYD88: involved in, IMP PMID:22155231
- PSMA4: involved in, NAS PMID:32935661
- GULP1: involved in, TAS PMID:10574763
- CGB7: involved in, TAS PMID:7723844
- RIPK2: involved in, IDA PMID:16920334; TAS PMID:9642260
- CIDEC: acts upstream of or within, IDA PMID:12429024 | involved in, IEA; IBA
- FASLG: involved in, TAS PMID:8787672; IEA
- MAPK1 (mitogen-activated protein kinase 1): involved in, TAS PMID:10958679
- TNFRSF10A: involved in, NAS PMID:9311998
- VDAC1: involved in, TAS PMID:10365962; IDA PMID:25296756
- FEM1B: involved in, NAS PMID:10623617
- TNFRSF10B: involved in, NAS PMID:9430227
- BCL2L14: involved in, IDA PMID:17280616
- ZNF443: involved in, TAS PMID:9731181
- ZBTB16: involved in, NAS PMID:9294197
- PMAIP1: acts upstream of or within, IMP PMID:17599062 | involved in, IEA
- LTBR: involved in, NAS PMID:37167762
- BNIPL (BCL2 interacting protein like): acts upstream of or within, IDA PMID:11741952 | involved in, IDA PMID:11741952; IBA
- PAK4 (p21 (RAC1) activated kinase 4): involved in, TAS PMID:20070256; IEA
- TRADD (TNFRSF1A associated via death domain): involved in, TAS PMID:7758105
- TP63: involved in, TAS PMID:9662378; IEA
- TIAL1 (TIA1 cytotoxic granule associated RNA binding protein like 1): involved in, TAS PMID:1326761
- CIDEA: involved in, IEA; IBA
- PBLD: involved in, IDA PMID:39362857; IEA

Genes annotated directly: involved in, IEA (31):
- ATF2 (activating transcription factor 2)
- BCL10 (BCL10 immune signaling adaptor)
- BEX3 (brain expressed X-linked 3)
- BIRC6 (baculoviral IAP repeat containing 6)
- BMF (Bcl2 modifying factor)
- CDKN2A (cyclin dependent kinase inhibitor 2A)
- CTSC (cathepsin C)
- CTSH (cathepsin H)
- CUL3 (cullin 3)
- DAP3 (death associated protein 3)
- DDIT3 (DNA damage inducible transcript 3)
- DEDD (death effector domain containing)
- DEDD2 (death effector domain containing 2)
- DFFB (DNA fragmentation factor subunit beta)
- EBAG9 (estrogen receptor binding site associated antigen 9)
- ERN2 (endoplasmic reticulum to nucleus signaling 2)
- GRAMD4 (GRAM domain containing 4)
- KAT5 (lysine acetyltransferase 5)
- MARCKS (myristoylated alanine rich protein kinase C substrate)
- NKX3-1 (NK3 homeobox 1)
- PPP1R13B (protein phosphatase 1 regulatory subunit 13B)
- PRICKLE1 (prickle planar cell polarity protein 1)
- RB1 (RB transcriptional corepressor 1)
- SAV1 (salvador family WW domain containing protein 1)
- STK17B (serine/threonine kinase 17b)
- TBX2 (T-box transcription factor 2)
- TFPT (TCF3 fusion partner)
- TNFRSF1A (TNF receptor superfamily member 1A)
- TP53 (tumor protein p53)
- TP73 (tumor protein p73)
- XAF1 (XIAP associated factor 1)

Genes annotated directly: involved in, IBA (7):
BNIP2, CFLAR, CASP12, DDIT4, ATCAY, PDCD2L, PRUNE2

Genes annotated directly: involved in, ISS (4):
- AKAP1 (A-kinase anchoring protein 1)
- GDF6 (growth differentiation factor 6)
- JAK2 (Janus kinase 2)
- ZNF385A (zinc finger protein 385A)

Shown not to apply (3):
- TGFB1 (transforming growth factor beta 1)
- EFNA5 (ephrin A5): involved in, IDA PMID:11870224
- ADAM15 (ADAM metallopeptidase domain 15): involved in, IDA PMID:22505472

Complexes and other annotated entities (9):
- Caspase-2 PIDDosome: involved in, IEA
- Chitinase 3-like-1-tmem219-interleukin-13 receptor-ligand alpha-2 signalling complex: involved in, NAS PMID:23972995
- Glycodelin complex: involved in, NAS PMID:25422905
- Interleukin-24 receptor-ligand complex, type 1: involved in, NAS PMID:35054813
- Interleukin-24 receptor-ligand complex, type 2: involved in, NAS PMID:35054813
- PA28-gamma double-capped 20S proteasome complex: involved in, NAS PMID:32935661
- PA28-gamma single-capped 20S proteasome complex: involved in, NAS PMID:32935661
- TMEM219-Interleukin-13 decoy-receptor-ligand alpha 2 complex: involved in, NAS PMID:35464460
- TNFSF14-LTBR receptor complex: involved in, NAS PMID:37167762

Further genes annotated to more specific terms (287):
THEM4, ATG3, VDAC2, QRICH1, RYR2, FASTK, E2F1, TNF, GABARAP, SPI1, PTPMT1, TBX1, NR3C1, CLEC7A, TP53BP2, ATF4, BRCA1, PTGIS, CTF1, SST, P2RX7, VPS35, MSH6, SCRIB, DNASE1L3,
PDE3A, LMTK1, ZNF622, DNAJC10, ITPR1, EPHA2, CASP8AP2, FHIT, CYP1B1, USP28, PIK3CA, HTRA2, BMPR2, CD70, FNIP2, SIK1, PRKN, PRKCA, PLSCR2, CRIP1, ELK1, PPM1K, EXOG, ST20, TUBA1A,
ROBO2, CAPN10, GLI3, NGF, STK11, TM2D1, IL10, DAB2IP, ZDHHC3, DDX3X, RIPK3, SGPL1, CUL2, BTK, SHH, HIPK1, CLU, DMPK, PDK2, AIFM2, RNF41, ERBB3, PDK1, TRPC5, P2RX4,
ABL1, PRODH, FIS1, SIX3, GPER1, GSKIP, TAOK1, CAMK2A, CEBPB, MOAP1, SLFN12, CTSD, NPTX1, CUL5, HIP1R, DDX5, IL6, SMAD4, ATN1, TOPORS, MCL1, PPP2R5C, NAE1, MAP3K7, HSPE1,
SYK, DDX47, HIC1, IFI16, NAIF1, DICER1, CDIP1, PPP2R1B, CYCS, TMEM238L, EBF4, PHLDA3, TREX1, JMY, RRP8, CDK5, GRIK2, HNF1A, TIMM50, CHAC1, GGCT, NGFR, DNMT3A, TSC2, DNM1L,
HIPK2, IL12A, MTOR, LIG4, FAM162A, MIR29A, UBE4B, ACVR1C, PLEKHO2, CDK5RAP3, CAV1, TGFB1, MYC, TMEM109, DELE1, MLLT11, ACAA2, IL6R, ERN1, NFKBIZ, XKR9, POU4F1, APEX1, ANXA6, SSTR3,
HSPD1, BCL2A1, PDCD10, MIR29B1, SET, ADORA1, ERO1A, TGFB2, BNIP3, TRAF2, FAP, DNASE2B, BIRC2, SLIT3, BRSK2, LMBR1L, FGFR3, SLC1A1, MAP3K5, CD27, ATP2A3, INHBA, DAPL1, BCL2L2, TNFRSF1B,
GAPDH, CCAR2, PDPK1, IKBKE, DNASE2, XKR7, AEN, CECR2, ATP2A1, ENDOG, VPS54, MEGF10, TRIB3, LONRF2, BNIP3L, GSK3A, CHEK2, CDKN1A, RNF186, STK25, MIR17, CTSL, G0S2, HSP90AA1, IFIT2,
LAPTM5, SELENOK, DYRK2, GSN, SLIT2, ZNF385B, STK24, PDCD6, AKT1, NME1, BLOC1S2, KIF1B, NOL3, BCL2L10, XKR6, RTL10, CRADD, PRNP, PTH, BCL2L1, CLC, BAG3, HCAR2, SFN, RHOT2,
TRAF5, CD38, BLCAP, NPR2, SIRT1, MIR29C, ZPR1, HMGB2, DIDO1, MADD, SNW1, EDNRA, ANP32A, ERBB4, AIFM3, RPS27L, UACA, RNF229, ITGAV, DAXX, COL4A3, SMAD3, TMEM117, PDE6B, XKR4,
ACVR1B, CD24, XKR8, MYBBP1A, ATM, FOXL2, RHOT1, LGALS12, MIR21, SOD2, BIRC3, GSK3B, POU4F2, FZD9, SCN2A, HINT1, NODAL, CARD9, MAP2K4, COLEC11, BAP1, APP, MTRNR2L5, SIVA1, STPG1,
BID, CUL1, CARD8, PRKDC, HK2, BCL3, TOP2A, COA8, ZNF212, CUL4A, ACIN1, ARL6IP5

Identifier: GO:0006915
Synonyms: apoptotic cell death; apoptotic programmed cell death; programmed cell death by apoptosis
Parent terms: is a programmed cell death
Child terms with annotated genes: inflammatory cell apoptotic process (6); apoptotic mitochondrial changes (54); muscle cell apoptotic process (8); myeloid cell apoptotic process (6); glial cell apoptotic process (4); anoikis (10); fibroblast apoptotic process (1); neuron apoptotic process (35); leukocyte apoptotic process (20); endothelial cell apoptotic process (6); mesenchymal cell apoptotic process (2); apoptotic signaling pathway (246); execution phase of apoptosis (50); apoptotic process in response to mitochondrial fragmentation (1); melanocyte apoptotic process (1); apoptotic process involved in development (13); epithelial cell apoptotic process (11); retinal cell apoptotic process (3)
